GO term: cellular response to mycophenolic acid
Species: Bos taurus
Database: Gene Ontology annotations
Description: Any process that results in a change in state or activity of a cell (in terms of movement, secretion, enzyme production, gene expression, etc.) as a result of a mycophenolic acid stimulus.
Identifier: GO:0071506
Synonyms: cellular response to mycophenolate
Parent terms: is a response to mycophenolic acid; is a cellular response to oxygen-containing compound
Aspect: biological process
Evidence codes: ISS sequence or structural similarity

Genes annotated directly (1):
- EGR1 (early growth response 1): involved in, ISS
